# superpathway of thiamin diphosphate biosynthesis III (eukaryotes)

Organism: Saccharomyces cerevisiae
Source: YeastCyc, ConsensusPathDB

Genes (25):
- PDX3 (pyridoxamine-phosphate oxidase PDX3)
- PHO3 (acid phosphatase PHO3)
- PRS5 (ribose phosphate diphosphokinase subunit PRS5)
- PHO11 (acid phosphatase PHO11)
- THI20 (trifunctional hydroxymethylpyrimidine kinase/phosphomethylpyrimidine kinase/thiaminase)
- PRS3 (ribose phosphate diphosphokinase subunit PRS3)
- YPR127W (pyridoxine 4-dehydrogenase)
- DIA3 (putative acid phosphatase DIA3)
- THI11 (4-amino-5-hydroxymethyl-2-methylpyrimidine phosphate synthase)
- THI13 (4-amino-5-hydroxymethyl-2-methylpyrimidine phosphate synthase)
- PRS4 (ribose phosphate diphosphokinase subunit PRS4)
- PRS1 (ribose phosphate diphosphokinase subunit PRS1)
- THI4 (thiamine thiazole synthase)
- THI12 (4-amino-5-hydroxymethyl-2-methylpyrimidine phosphate synthase)
- THI6 (bifunctional hydroxyethylthiazole kinase/thiamine-phosphate diphosphorylase)
- THI21 (bifunctional hydroxymethylpyrimidine kinase/phosphomethylpyrimidine kinase)
- THI80 (thiamine diphosphokinase)
- PHO5 (acid phosphatase PHO5)
- YPR172W (pyridoxal 5'-phosphate synthase)
- PHO12 (acid phosphatase PHO12)
- PRS2 (ribose phosphate diphosphokinase subunit PRS2)
- BUD16 (putative pyridoxal kinase BUD16)
- ADE4 (amidophosphoribosyltransferase)
- THI5 (4-amino-5-hydroxymethyl-2-methylpyrimidine phosphate synthase)
- YLR456W (pyridoxal 5'-phosphate synthase)
